# GO0042765 gpi anchor transamidase complex

Organism: Homo sapiens
Source: miEAA, miRWalk GO mature

microRNAs (13):
hsa-let-7b-5p hsa-let-7e-5p hsa-miR-1-3p hsa-miR-16-5p hsa-miR-17-5p hsa-miR-26a-5p hsa-miR-3157-5p hsa-miR-331-3p hsa-miR-34a-5p hsa-miR-7-5p hsa-miR-877-3p hsa-miR-92a-3p hsa-miR-941
